PAX4 (paired box 4)
Homo sapiens, TFLink, small- and large-scale evidence

Targets (3):
- GCG (glucagon)
- INS (insulin)
- ISL1 (ISL LIM homeobox 1)
